Gene list: JHH-6
Species: Homo sapiens
Database: Harmonizome dataset COSMIC Cell Line Gene Mutation Profiles
Description: cell line derived from liver (Cancer Cell Line Encyclopedia)
Set type: cell line
Association: gene-cell line associations by mutation of gene in cell line
Measurement: gene mutation by data aggregation

Genes (488):
KRTAP4-16, RADIL, CPEB2, NGEF, USP10, NLRP7, OR5K3, ZSWIM5, GBE1, KDM4E, CCSAP, KCNK5, MAP3K2, SLC6A16, BICRAL, THBD, TUBA3C, UNC5D, JPH2, ZNF234, VCX3A, KRT71, FAM182B, ADAMTSL2, TSR1,
SH2D3C, SHROOM1, OR6C70, DHRS13, SLC25A31, CHRNE, ITGA11, DGCR2, FOXD4L1, AKAP12, PALD1, PLTP, SVOPL, ZNF653, BRAT1, HELB, BOLA3, GTF3A, TAS2R5, KCNG1, NF1, MYO15A, WDR86, ARK2C, RMDN3,
PCBP4, FILIP1L, SIGLEC1, SPINK5, SLC5A3, NCOA3, OSGIN2, ITPR2, MUC4, FCGR2A, PATJ, HMMR, PLA2G2F, LHX4, RNF20, WBP2, RASGRP4, PHACTR1, ARHGEF17, APOBEC3D, CD101, PAM, KIAA1217, FZD10, SFI1,
IMPG1, CEP350, UBAP2, AUTS2, DDX41, PROC, ZNF679, TEAD4, GCN1, PPP1R3A, ARHGAP36, ABCC3, VPS54, GLUD2, SLC35C1, ARHGAP1, FRRS1, MAST2, STAT2, GRM8, PFAS, MAP2K7, OR6K6, ZFPM1, DSCAML1,
C9, OR51E1, FNIP1, TSEN54, CTTN, FOLH1B, OSR2, NHSL1, HYDIN, PARD3, TBL2, MYO7A, HOXC12, CDKN1A, PCDHB15, DDX11, GARIN5A, PXDNL, SLC52A3, WSB1, PADI4, ADCY9, PCDHAC1, ZSCAN10, ODF1,
CHST5, PPP4R1L, ACVR2A, MAN1A2, PCDHB3, POLR1A, KRT34, USP26, LRPPRC, CBLN2, NFIL3, RP1, DCP1B, CDH4, OCA2, FAM20C, GABRA4, NCLN, KAT14, H4C7, ITGAV, AGO1, AMELX, OR5AS1, COL20A1,
TPTE, ELMOD1, HLA-C, ZNF280A, SF3B3, ZBTB44, IQGAP2, TSNARE1, AMER2, THOC6, CEP162, KCNJ8, TMEM202, HRC, SSUH2, TMUB1, NBAS, FAM120B, PNPLA2, OR13A1, ATP1A2, TACC2, TTLL7, CDT1, ZC3H12B,
STON2, NOD1, KRT2, ABCB4, DUSP18, AMY2B, KCNG4, KIN, DPP6, CLIP2, BACH2, GMPR, FYRD1, MGAT5, ADGRV1, HAO1, KIAA1671, AHNAK2, HLA-DOA, MYCBP2, SLC7A2, SRGAP1, MAST4, MYL2, RMI1,
RIPOR3, MYORG, CAMTA1, SNX29P2, SELENON, AVIL, OR10S1, ANKRD53, TP53, SLITRK6, MTDH, NSD1, KRT24, FUT5, GGT1, ZNF608, TET2, OXGR1, RORC, SLC22A4, ANKRD12, TTC9C, PDE11A, PARP1, GAB4,
RAD51D, SPG11, MARK3, ZMIZ1, XPNPEP1, CYP4A11, INTS7, OR5K1, KSR1, APPL2, LBP, DGKZ, SGK1, ZNF575, EPHB6, FIGN, ZDHHC18, HOXC8, WNK4, PRB3, ARHGEF5, ABCA8, SBF1, SNX29P1, PRRG2,
NRP2, KIF6, PTPN7, ACOT4, BLTP3B, TRMT11, HOXA1, GXYLT1, MYO16, RBM15, EPHA2, KIR3DL1, CHRM1, CCDC127, ZBTB33, KIF20A, GLO1, CACNG3, ANKRD13D, PCDHB2, HERC1, MGAT3, RBMS3, CELF1, AFF4,
PHF20, TBX3, GPT, GARIN1B, MRGPRF, DNAJA1, ITPR3, AHI1, DEFB129, SETX, CHRNA9, ZC3H11A, ZNF25, DOP1A, ENDOU, SEC24A, GALNT10, AP1S3, LRRC37A2, DGKI, PCLO, TCHH, COL4A6, ANKFY1, UBA7,
SLCO2B1, CLP1, HRNR, OR5L1, LILRA3, CACNA1G, MEN1, ZNF426, SLC6A19, USP45, LY9, NXF3, KCNT1, LIN9, SGSM3, TNFRSF21, ATOSA, CACNA1D, YBX1, PNPLA8, OR2M5, RRM1, MAP4K1, TERF1, LRP1B,
TOP1MT, MYCT1, MRPL10, EMB, IQSEC1, EXOC3L4, TRAPPC9, ELF5, KRABD3, UFL1, DBF4B, USP42, CCT5, PAPOLA, PTPN5, TNS3, OR6B1, ADGRE1, CCBE1, AVPI1, MAMDC2, TGFBRAP1, INSRR, ZFP69B, TAB3,
DLX6, CCIN, SPATA17, SYNPO2L, PKIB, PM20D2, PLCZ1, RLBP1, SLC37A3, PLXNA2, PCDHB12, ODF2, CCDC88A, AQP8, ENTPD7, COL16A1, LIFR, CENPA, CLUH, RTN4R, RGPD3, ZFYVE27, OR4A15, ACAN, SURF2,
MYH3, ABCB6, UGGT2, NUDT22, RASAL2, COL24A1, KIAA0930, FMO3, LAMA5, TONSL, BICD2, SMARCC2, HSPG2, HIVEP2, TCF3, TAF6L, UNKL, SFTPB, MAP3K14, PIGR, DYNC1H1, COBLL1, IGF1, AHNAK, ASB17,
ACSF3, AP4E1, FREM2, TBC1D2B, CD200, GPR139, DHX29, PDE10A, RRP36, LCE1C, RRP1, ERV3-1, ZBTB21, KRTAP9-2, BLTP1, FPGT, LMTK2, GPBAR1, PLEKHG4B, ZNF33B, CAND2, OR9G1, ASB10, VTN, AXIN1,
TRPV5, CCDC17, ATP5MC2, ALMS1, BCL2L1, RBP4, ADGRL3, ALX3, CFLAR, ZNF225, ITGB4, EPN1, ZNF343, SLC11A2, HK2, ZACN, MARCHF4, TP73, RIPK4, WDFY4, TRPM5, PON1, MUC17, KCNB1, GMPS,
MARCHF7, MRM2, PKD1, VPS13C, KCNT2, MAP7D3, MYO1D, CAPN12, PHACTR3, NCOR2, ZDBF2, TMCC3, SNTG1, PPFIBP2, FANCF, SLC35A4, PCDHGB1, PPP1CA, FBXL13, NCKAP5, FRYL, MROH2B, RGS11, CCDC33, USP32,
CNDP2, GALM, NAALADL1, POTEI, IFIT1B, GPBP1L1, DCTN1, KIF3A, CPS1, GRB10, AFF3, DTNBP1, MYO18B
